Anaplastic ependymoma
Homo sapiens, Enrichr library Rare Diseases AutoRIF ARCHS4 Predictions

Set type: genes associated with a disease
Resource: https://amp.pharm.mssm.edu/geneshot/

Genes (200):
ABCC1 ABL1 ACIN1 ACTN4 ADIPOR2 AKT1 AKT1S1 ALDH4A1 ANAPC2 ANKRD52 AP1B1 AP3D1 APH1A APP ARFGAP1 ARHGAP35 ARHGEF10L ARHGEF11 ATN1 ATP1A1 ATRN ATXN2L ATXN7L3 BAG6 BLTP2
C4A CALR CARM1 CCAR2 CDC42BPB CENPB CERS2 CHERP CHMP4B CIC CLCN7 CLIP2 CLPTM1 CLUH CMTR1 CNOT12 CPSF7 CTNNA1 CTNND1 CYFIP1 DAB2IP DAG1 DDB1 DHX38 DNM2
DOT1L DVL3 DYNC1H1 EEF2 EIF3B EIF4G1 EPB41L2 ERF EXOC7 FAM168B FBXL19 FUBP3 FUS GAA GALNT2 GANAB GBF1 GCN1 GLUD1 GNB1 GPR107 GRINA GTF2I GTF3C1 HCFC1
HDGF HDLBP HIRA HNRNPL HNRNPUL1 HNRNPUL2-BSCL2 HTT HUWE1 ILF3 INCENP INF2 INPPL1 INTS1 ISY1-RAB43 KDM5C KHSRP LAMB2 LAMP1 LMNB2 LONP1 LRP1 LRP5 LRRC59 LSS MAPKAPK2
MAZ MCM3AP MEGF8 MGAT4B MINK1 MLEC MOGS MPRIP MTSS2 NACC1 NCOR2 NDST1 NECTIN2 NELFB NEURL4 NFE2L1 NOMO1 NOMO2 NOP9 NUCB1 NUMA1 P4HB PCNX3 PDIA4 PHRF1
PKM PLCG1 PLEKHM2 PLXNB2 POLR2A POM121 PRKCSH PRPF19 PRPF8 PRRC2A PRRC2B PSMD3 PTBP1 PTMS PTPA PTPN11 PTPN23 PTTG1IP RAB35 RAB5C RAD23B RAI1 REPIN1 RNF40 RPTOR
RRBP1 RUSF1 SBF1 SCAF1 SCRIB SDF4 SEC16A SEC61A1 SELENON SENP3 SEPTIN9 SKI SLC12A4 SLC39A14 SLC39A7 SLC4A2 SMG5 SNRNP200 SPTAN1 SPTBN1 SRCAP SREBF2 SRRM2 STRN4 SUPT6H
SURF4 SZRD1 TAF15 TAOK2 TBC1D9B TJP2 TM9SF4 TMEM63B TNPO2 TNS3 TRAF7 TRIM28 TRRAP TTYH3 U2AF2 UBA1 UBR4 UPF1 USP19 USP5 VAV2 YKT6 ZC3H7B ZDHHC5 ZNF664
